TG(24:0/22:5(7Z,10Z,13Z,16Z,19Z)/22:6(4Z,7Z,10Z,13Z,16Z,19Z))
Homo sapiens, Harmonizome dataset HMDB Metabolites of Enzymes

Link: http://www.hmdb.ca/metabolites/HMDB47675
Set type: metabolite
Association: protein-metabolite associations by manual literature curation
Measurement: association by literature curation

Genes (34):
CPT1B, PNPLA4, APOA1, MOGAT2, CPT2, PNLIP, PNLIPRP2, LIPG, SLC27A1, MOGAT1, LIPF, APOA5, APOA4, APOC3, MOGAT3, DGAT2, LIPA, CETP, PNPLA3, PLB1, LIPE, PNLIPRP1, MGLL, LPL, CES1,
CEL, P4HB, LIPC, CPT1A, CD36, APOE, DGAT1, MTTP, APOB
